Organism: Canis lupus familiaris
Source: Gene Ontology annotations
Aspect: biological process
Further genes annotated only to more specific terms: 613
Evidence codes: IEA electronic annotation

Genes annotated directly: involved in, IEA (17):
- DNAJC1 (DnaJ heat shock protein family (Hsp40) member C1)
- PPP1R15B (protein phosphatase 1 regulatory subunit 15B)
- PPP1R15A (protein phosphatase 1 regulatory subunit 15A)
- VPS35 (VPS35 retromer complex component)
- TRIB1 (tribbles pseudokinase 1)
- PML (PML nuclear body scaffold)
- PINK1 (PTEN induced kinase 1)
- BANK1 (B cell scaffold protein with ankyrin repeats 1)
- CDK5RAP1 (CDK5 regulatory subunit associated protein 1)
- PLXNB2 (plexin B2)
- PM20D2 (peptidase M20 domain containing 2)
- TARBP2 (TARBP2 subunit of RISC loading complex)
- BAK1 (BCL2 antagonist/killer 1)
- SNX12 (sorting nexin 12)
- A0A8I3PRA2
- APP (amyloid beta precursor protein)
- APOE (apolipoprotein E)

GO term: regulation of protein metabolic process
Any process that modulates the frequency, rate or extent of the chemical reactions and pathways involving a protein.
Identifier: GO:0051246
Synonyms: regulation of protein metabolism
Parent terms: is a regulation of macromolecule metabolic process; is a regulation of primary metabolic process
Regulates: regulates protein metabolic process
Child terms with annotated genes: regulation of translation (203); regulation of proteolysis (66); regulation of protein modification process (132); regulation of granulocyte macrophage colony-stimulating factor production (7); regulation of hepatocyte growth factor production (1); regulation of protein catabolic process (224); regulation of hemoglobin biosynthetic process (2); regulation of lipoprotein metabolic process (3); positive regulation of protein metabolic process (302); negative regulation of protein metabolic process (228); regulation of angiotensin metabolic process (1); regulation of amyloid precursor protein catabolic process (22); regulation of glycoprotein metabolic process (17); regulation of protein maturation (25); regulation of amyloid fibril formation (9)
